Gene list: nuclear-transcribed mRNA catabolic process (GO:0000956)
Species: Caenorhabditis elegans
Database: WormEnrichr library Coexpression Predicted GO Biological Process 2018
Set type: genes predicted for the term from their co-expression with genes already linked to it

Genes (37):
ani-1 apc-1 athp-2 bub-3 cdk-1 cku-70 dscc-1 efl-1 ergo-1 eri-1 eri-5 fzy-1 gon-4 hel-1 hira-1 hsr-9 icp-1 isw-1 lex-1 lin-35 lin-53 lin-65 mcm-10 mcm-4 mcm-7
mes-4 nasp-2 npp-10 pcn-1 pig-1 plk-1 scc-1 skp-1 sut-6 swsn-2.2 tim-1 zen-4
